Organism: Homo sapiens
Source: Probes & Drugs

Targets (4):
- ALDH1A1 (aldehyde dehydrogenase 1 family member A1): biochemical pActivity 4.6
- FFP: biochemical pActivity 4.05
- GAA (alpha glucosidase): biochemical pActivity 4.85
- L3MBTL1 (L3MBTL histone methyl-lysine binding protein 1): biochemical pActivity 6.2

Compound: PD227189
